# adult lateral horn

Organism: Drosophila melanogaster
Source: FlyBase phenotype annotations (phenotypic class, or the anatomical structure affected)

Dorsolateral horn-shaped synaptic neuropil domain of the adult protocerebrum that houses the terminals of various antennal lobe projection neurons (Ito et al., 2014). It is not separated from other neuropils by a glial sheath, but by the extent of arborization and synapsing of these antennal lobe projection neurons (Ito et al., 2014).

Genes whose perturbation gives this phenotype (4):
- dati (datilografo): dati<KG02689> PMID:25291190
- Dscam1 (Down syndrome cell adhesion molecule 1): Dscam1<18> PMID:17581959
- lola (longitudinals lacking): lola<e76> (somatic clone) PMID:17634136
- Strip (Striatin interacting protein): Strip<dogi> (adult stage, somatic clone) PMID:26644129

Identifier: FBbt:00007053
Synonyms: LH
Parent terms: is a synaptic neuropil domain; part of adult protocerebrum
